# PAX1 (paired box 1)

Organism: Homo sapiens
Source: ChEA3 tissue library, upper GI
Content: genes co-expressed with the factor in samples of this tissue

Co-expressed genes (300):
UPK2, IRAG2, UPK3B, CLDN10, SLC6A4, COX6CP3, AC073464.4, RP11-444J21.2, NMU, AC026369.1, AC083875.2, KNOP1P5, HMGB1P26, AC009303.3, CFAP144, RP11-421N8.1, KRT18P27, RP11-63P12.2, CDH26, RP11-426L16.10, RP11-416L21.2, CTC-448F2.6, CTC-287O8.1, KRT18P10, CTB-79E8.3,
PLAC8, RP11-12K11.1, RP11-651K21.1, RP11-692C23.1, AC098592.7, PHB1P20, KB-1562D12.2, DNAJC19P7, YWHAQP7, OR56A5, NCAPGP2, MED28P8, RBM22P4, RP3-393P12.1, RPSAP39, PMP2, GRAMD4P7, AC012354.8, TSPAN6, SLCO4C1, RP11-113C12.2, AC005042.2, C19orf33, DRC2, PCP4L1,
CFAP107, ROPN1L, CTD-2021A8.2, UPK1B, PPIAP29, UPK3BL1, FBXO36, ROPN1B, PPIA, RP11-503N18.5, RP11-467J12.4, RPSAP28, RP11-112N23.1, SLC9A6, CHST9, RP11-777J24.1, BTBD10P2, DBI, KLF8, MB, MID2, CINP, LHFPL3, CEACAM6, RP5-1106E3.1,
CRIP1, MRPS33, NCF1B, CNGB3, VTCN1, ANKRD37, AC013439.4, HS3ST6, DEFB1, ALKAL1, PGLYRP4, SNTN, AC011530.4, MAML2, ANKRD22, SCGB1A1, SMAGP, SLC1A1, EFCAB12, SAMD12, CMTM8, CMTM7, SOX2, TCP11, FAM90A18,
FAM90A19, FAM90A16, FAM90A3, MAGEB16, ZC2HC1C, FAM90A9, AP000949.1, FAM90A14, CUBNP2, STRADBP1, VN1R12P, FAM90A5, RP11-613C6.4, FAM90A15, TSHB, RP11-374M1.10, BATF, CTB-85P21.1, GABRG1, RP11-361M4.1, INSM2, RP11-751K21.1, RPS24P7, DRC7, LIPT2,
SLPI, CICP9, DCDC2, HOXB13, PTTG3P, HNRNPA1P2, MMP20, LGALS3, AC019109.1, SBK1, AR, GNA14, RP11-490K7.1, ARL4C, GPR87, RP11-685B14.1, ARLN, KCNJ5, GLIPR1L1, PRPSAP2, RPL5P18, LYPD6B, S100A11, OR7E162P, FAM174C,
AL928654.7, S100A10, RPSAP75, CEP15, KIF9, S100A6, LOC102723475, MORN2, CALML4, SERF2, CIMIP1, SLC2A1, GXYLT1P4, SLC11A2, BORCS8, MUC15, PTPRT, PSG1, CIMAP3, GEN1, RP11-120J4.1, KCNE3, LAMTOR2, CCDC60, VAMP8,
TNRC18P2, OR7E148P, CBY2, TMPRSS4, PIPSL, INS-IGF2, FAM81B, HLA-V, STAP1, CTSLP8, PIERCE1, CAPSL, COX6C, MROH9, NECTIN4, SGCG, MYCBP, CFAP90, HINT1, KRT19, KIAA0319, CD300E, KMO, CFAP276, ARHGEF35,
NDUFB5P1, MRLN, TXNDC17, RAD21L1, DYNLL1, CCNO, LRRC61, RP11-383G10.3, RP11-215P8.1, OR7A17, PPM1J, SPATA18, STAG3L4, CFAP97D1, POU2AF1, RRP9, RPL23AP58, XKRX, ATP5F1E, RP1-168P16.3, LRRC10B, RP1-102G20.2, C22orf15, TXN, LRFN1,
TREX1, NUPR1, FBXL2, FAM120C, NANOGNBP2, IRX3, SPCS1, AC074141.1, FAM3A, R3HDM2P2, CHMP2A, KCNJ6, PALMD, PLCXD2, PTPMT1, RP11-183G22.1, NOD2, TC2N, CFAP126, DHRS4L1, OTUD4P1, FAM3B, TMPRSS13, TAC4, FAM3D,
PRICKLE4, GABRA2, RYKP1, MGST1, DYNLT2B, TPPP3, HLA-F, TACSTD2, SNRPG, RP11-401E9.3, SHISA6, CHMP5, PPIL6, C1QTNF9B, RP11-356M20.2, ART5, ZDHHC12, HSPB1P2, BCL11B, CARD10, VCF2, HYAL3, HSD17B13, CPEB3, ALOX5,
LRRC74A, RP11-166J5.1, FAM9A, BAG2, PPATP2, AKAP14, TPGS2, RAG1, GUCY1B2, RAB25, ARL6IP6, ABAT, TPMTP1, LHX9, CCNA1, AC006386.1, AC012005.1, COMT, RPL5P6, HINT2, RP3-334F4.2, MTND4LP1, PCBD2, ZNF233, COX6A1
